# ZC3H11A

Organism: Homo sapiens
Source: miEAA, NPInter precursor

microRNAs (3):
hsa-mir-107 hsa-mir-122 hsa-mir-222
